Organism: Drosophila melanogaster
Source: FlyBase gene groups

Trna dihydrouridine synthases (DUS) (4):
- Dus2 (Dihydrouridine synthase 2)
- Dus4 (Dihydrouridine synthase 4)
- Dus3 (Dihydrouridine synthase 3)
- Dus1 (Dihydrouridine synthase 1)

Unclassified ch-ch oxidoreductases, nad or nadp as acceptor (OXRCHCHNAD-U) (6):
CG11200, CG16935, CG7840, CG9471, Sc2, su(r)

Gene group: Ch-ch oxidoreductases, nad or nadp as acceptor (OXRCHCHNAD)
Identifier: FBgg0000993
Parent terms: subgroup of Ch-ch group oxidoreductases (OXRCHCH)
Child terms with annotated genes: Trna dihydrouridine synthases (DUS) (4); Unclassified ch-ch oxidoreductases, nad or nadp as acceptor (OXRCHCHNAD-U) (6)
